15681518-Figure2
Homo sapiens, Harmonizome dataset GeneSigDB Published Gene Signatures

Study: PMID:15681518
Link: http://genesigdb.org/genesigdb/signaturedetail.jsp?signatureId=15681518-Figure2
Set type: PubMedID
Association: gene-PubMedID associations by PubMedID of publication reporting gene signature
Measurement: association by data aggregation

Genes (46):
ACOT12 AGL APPBP2 BNIP3 CAMTA1 CASP2 CDC42EP4 CLCA1 COL1A1 COX6C DBR1 DLX2 DNAJC8 ENO2 FAM8A1 FCGRT FN1 GABARAPL1 GNAQ HLA-C IL4R INPPL1 ISG20L2 ITIH1 LDHA
LOX MAP2K4 MYO1B NEB NFATC3 NPM1 PRPSAP2 PSAP PSME1 SERPINB1 SIAH2 SLC25A40 SMARCA4 SPARC STBD1 TIMP3 TNC TPI1 TXN2 UFD1 UGCG
